Transcription factor: BCL6B (BCL6B transcription repressor)
Species: Homo sapiens
Database: ChEA3, ARCHS4 co-expression library
Content: the 300 genes whose expression follows the factor's most closely across public RNA-seq samples

Co-expressed genes (300):
CDH5, TIE1, MMRN2, CD93, KDR, PECAM1, PCDH12, ACVRL1, HSPG2, ADGRL4, PLVAP, ROBO4, ECSCR, DLL4, PLXND1, CLEC14A, MCAM, TEK, SOX18, SOX7, VWF, CALCRL, COL4A1, FGD5, ESM1,
RASIP1, FLT4, APLN, DOCK6, PTPRB, COL4A2, HYAL2, EGFL7, TM4SF18, ESAM, NOTCH4, RAMP2, ECE1, ITGA5, FLT1, LDB2, HHIP, LAMA4, MMRN1, HSPA12B, AFAP1L1, JCAD, GJA4, ADCY4, FAM124B,
CD34, VWFP1, THSD1, EFEMP1, SHANK3, PROCR, FZD4, ENG, RHOJ, EXOC3L1, ADGRF5, SERPINE1, TGFBR2, MYCT1, TSPAN18, FAM43A, ERG, ADAMTS7, NID1, SHE, HTR1B, CCM2L, EPHB4, ARAP3, PALM2AKAP2,
LRRC32, PDGFB, PEAR1, F2RL2, DYSF, DCHS1, NPR1, SEC14L1, NHERF2, DOCK9, COL18A1, EMCN, THBS1, SEMA3G, PPM1F, BMP6, FKBP1A, SOX17, ANGPT2, PRCP, PXDN, CRIM1, ICAM2, GJA5, PALMD,
GASK1B, EFNB2, LAMB1, EPAS1, UNC5B, PCDH1, FBLIM1, SEMA3F, SASH1, ARHGAP29, RPS6KA2, NRP2, TP53I11, COL15A1, KANK3, RGS3, JAG2, EHD4, N4BP3, PTPRM, VASH1, CAVIN1, FLI1, NRP1, APLNR,
YES1, ADAM15, ITGA9, SCARF1, RHOB, ARHGAP31, TFPI, BMX, DIPK1B, SELENON, PLSCR4, NOS3, SYNPO, TNS2, GIPC3, HECW2, CGNL1, RALB, EDN1, JAM3, C1QTNF5, PLXNA2, ARHGEF15, TMEM255B, SMTN,
TSPAN9, PLEKHG1, GPR4, SELE, F2R, GALNT1, TAOK2, FSCN1, CAV1, TXNDC5, WWTR1, SPTBN1, ADAMTS9, EHD2, HDAC7, EOGT, CYYR1, BCAR1, ADGRA2, MYH9, GIMAP8, GNG11, GPIHBP1, BGN, DLC1,
PRND, LAMC1, LTBP2, LYVE1, PGF, SH3D19, RHOC, TNFRSF10D, KCTD12, MSN, GRK5, EMP1, APP, LAMB2, ELK3, RAPGEF3, CHST1, CDC42BPB, SHC1, MYO1C, TINAGL1, GNAI2, BOK, TNS1, RAPGEF5,
RASGRP3, SERPINH1, NDST1, TANC1, TEAD2, PRXL2A, HEY1, TGM2, LPL, NTN4, KIF26A, PIK3C2B, F11R, MAP4K4, RBMS2, MAPK11, BMPR2, CDH13, TDRD10, PPFIBP1, GDPD5, CLDN5, GLCE, MMP14, CASKIN2,
KIF1C, GRB10, STC1, IL6ST, TJP2, AOC3, BACE2, PTP4A3, CDK17, HTRA3, APLP2, LATS2, DOCK1, TAMALIN, SRPX, SH2B3, SH3BP5, SNRK, CD9, CCL14, PHLDB1, RAI14, VAT1, ADAMTS18, PMP22,
SHROOM4, SMAD1, DOCK4, ITGB1, SLC29A1, PREX2, DAB2IP, SPARC, TRARG1, NYNRIN, FBXL7, MTUS1, ALPK3, IGFBP4, TUBB6, TJP1, CLIC4, GNA14, SMAD6, SWAP70, PLK2, BTNL9, PKIG, CRIP2, GPD1,
SPNS2, MAP3K11, FERMT2, NID2, KLHL4, ARRB1, FLNB, CCN2, SEMA6B, ANGPTL2, BCR, AQP7, ANKRD1, USP31, PLS3, PLIN1, ADGRL2, PODXL, FAR2, RGS5, SEPTIN10, ITPRIPL2, UTRN, TSPAN15, TACC1
